Orofaciodigital Syndrome I
Homo sapiens, Enrichr library DisGeNET

Set type: genes associated with a disease
Resource: https://www.disgenet.org

Genes (17):
ANOS1, C2CD3, CEP20, DDX59, FRAS1, FREM1, FREM2, GLI3, GRIP1, KIAA0753, OFD1, PACRG, PCBD1, RAB18, SERPINA4, TBC1D20, TMEM107
